# PMC7553275-ppat.1008851.s008.xlsx-UP HS Genes overlap-Unique To Jejunum MAP3K14

Organism: Homo sapiens
Source: Enrichr library Rummagene kinases
Set type: gene sets mined from supplementary tables of open-access papers
Resource: https://rummagene.com/

Genes (103):
RMND5A, TMEM191B, IRF6, ABHD14B, WASL, FBXO46, AURKC, MRGBP, TMEM91, RNF111, LY75, UCN, UBE2G1, FEM1C, SHOC2, SHF, CACUL1, STX6, RNF186, KDSR, UPK3A, POU2F1, BCL6, KLF3, LDAF1,
DCUN1D3, BCL10, PRPS2, PAFAH1B2, CELF1, RLIM, RNF11, RBM15, EZR, SLAIN2, BTG2, NR1D2, SNRK, LMO7, CTNND1, SLC35A3, SECTM1, WIPF3, ZMAT3, BROX, INO80C, SCAMP1, FAM107B, WDR26, SYNE4,
RAD21, SNX16, YARS1, EAF1, RYBP, MDM4, RDH11, NHLRC2, GRAMD1A, ARL16, RRAGD, TPGS1, PAK2, AHR, MEX3C, TCF7L2, HILPDA, NR4A1, UBAC2, MOB2, USP12, HERPUD1, PABIR1, SNRPB, CARS1,
AFF4, CXADR, MOB1B, PPP1R3B, ZFAND3, CHCHD5, LY75-CD302, MAPK9, SMOC1, FOXJ3, WFDC2, MEF2D, SLC29A1, TMEM191C, AQP5, ISM2, STRN3, QPCTL, UBE2H, DUSP10, SNTB1, TRIM54, AIP, ATF7, LTB,
GPX1, COQ10B, OSGIN2

Study: PMC7553275
